7SK snRNP
Gallus gallus, Gene Ontology annotations

A ribonucleoprotein complex that contains the 7SK snRNA. The 7SK snRNP plays a central role in RNA polymerase II elongation control by regulating the availability of active P-TEFb.

Identifier: GO:0120259
Synonyms: snRNP 7SK
Parent terms: is a small nuclear ribonucleoprotein complex
Aspect: cellular component
Evidence codes: IEA electronic annotation

Genes annotated directly (2):
- HEXIM1 (hexamethylene bisacetamide inducible 1): part of, IEA
- LARP7 (La ribonucleoprotein domain family member 7): part of, IEA
